Organism: Mus musculus
Source: Enrichr library MGI Mammalian Phenotype 2017
Set type: genes associated with a phenotype

Genes (19):
Plod1, Sod2, Slc18a3, Zic1, Ndufs4, Olig2, Slc6a9, Prepl, Gatm, Chat, Ptchd1, Vapb, Pmm2, Slc7a7, Kcnj6, Btd, Htr2c, Pex13, Ndn

Gene list: MP:0004144 hypotonia
